# Mantle Zone B Cell, spleen

Organism: Homo sapiens
Source: Human Reference Atlas ASCT+B tables
Organ: spleen
References: https://doi.org/10.1111/imm.12325; https://doi.org/10.1111/imm.12469; https://doi.org/10.1186/s13059-019-1906-x

Gene markers (2):
- TNFRSF13B (TNF receptor superfamily member 13B)
- CD27+

Protein markers (4):
CD20+, CD27+, IgD+/-, IgM+

Located in: Inner Mantle Zone
